GO term: asexual spore wall
Species: Dictyostelium discoideum
Database: Gene Ontology annotations
Description: A specialized envelope lying outside the cell membrane of a spore derived from an asexual process. Examples of this process are found in bacterial and fungal species.
Identifier: GO:0097515
Parent terms: is a spore wall
Aspect: cellular component
Evidence codes: IDA direct assay

Genes annotated directly (2):
- pspA (cell surface glycoprotein PsA precursor): located in, IDA (part of DDANAT:0000414) PMID:10625544
- zakA (CZAK family protein kinase): is active in, IDA (part of DDANAT:0000086) PMID:21205787
